negative regulation of metabolic process
Mus musculus, miEAA, miRPathDB GO Biological process mature

microRNAs (10):
- mmu-miR-1a-3p
- mmu-miR-511-5p
- mmu-miR-3080-3p
- mmu-miR-713
- mmu-miR-206-3p
- mmu-miR-135b-5p
- mmu-miR-501-5p
- mmu-miR-532-5p
- mmu-miR-369-5p
- mmu-miR-133b-3p
